Organism: Homo sapiens
Source: Orphanet rare diseases and associated genes

Associated genes (1):
- ZNF750 (zinc finger protein 750): disease-causing germline mutation(s), PMID:16751772

Disease: Seborrhea-like dermatitis with psoriasiform elements
A rare, genetic, epidermal disorder characterized by a chronic, diffuse, fine, scaly erythematous rash on the face (predominantly the chin, nasolabial folds, eyebrows), around the earlobes and over the scalp, associated with hyperkeratosis over elbows, knees, palms, soles and metacarpophalangeal joints, in the absence of associated rheumatological or neurological disorders. Cold weather, emotional stress and strenuous physical activity may exacerbate symptoms.
Identifier: ORPHA:168606
Parent terms: is a Genetic epidermal disorder; is a Other epidermal disorder
